Transcription factor: blmp-1 (B lymphocyte-induced maturation protein 1 homolog)
Organism: Caenorhabditis elegans
Source: TFLink, small- and large-scale evidence

Targets (3062):
lsl-1, gbf-1, ram-2, tlp-1, ceh-38, ubr-5, mig-5, haf-2, hpo-9, lmd-2, chil-24, unc-62, vps-24, clu-1, apm-1, otub-1, zer-1, kin-14, eif-3.C, coel-1, fbxc-54, clsp-1, atg-16.1, dus-2, eef-2,
arf-1, ppm-1.G, mcm-5, scc-1, ears-1, panl-3, nhr-88, cdr-7, nucb-1, orc-1, sep-1, stc-1, dnj-29, scav-3, egl-30, cope-1, fars-3, mpst-7, vps-51, ttc-7, lig-1, ntl-4, ptr-6, pms-2, cox-4,
mab-3, col-147, abcf-3, spk-1, tsp-21, cec-3, npp-9, dpy-13, xbx-6, immt-1, cblc-1, prp-6, nlp-34, dxbp-1, tut-2, mob-1, sin-3, nhr-105, unc-94, mrs-2, spd-5, ndx-6, dct-7, kcc-1, rocf-1,
cdl-1, sec-61.B, rig-1, lin-59, grk-1, sars-1, ptr-13, epg-9, rpb-11, teg-4, rpc-1, cutl-14, vamp-7, fbp-1, rps-17, twk-34, lin-18, prp-19, pkg-2, rpl-7A, plpp-1.3, soc-2, hog-1, gstk-1, clp-10,
rnr-1, swan-1, hrpf-2, fkh-9, dhs-16, edc-4, cnb-1, atg9, cyp-29A2, gst-29, spat-2, plk-1, arx-4, mrps-28, bath-41, bath-39, ipla-1, tbcb-1, col-146, nhr-148, grd-13, stl-1, rbd-1, rpn-2, smk-1,
nhr-76, his-71, cnc-3, glr-8, pole-1, hmbx-1, gst-33, pqn-59, tag-124, lat-1, gbh-2, oac-46, dog-1, dnj-25, arl-3, kynu-1, mtss-1, rps-11, glp-4, cal-5, fmo-5, lin-25, lpr-4, cysl-2, pqn-37,
rae-1, pas-3, nhr-55, sam-4, grl-17, nhr-138, nono-1, cyld-1, mes-2, erfa-3, allo-1, ppk-3, clec-104, sec-31, tasp-1, ogdh-2, gst-30, uggt-1, nhr-92, ehbp-1, nhr-78, sqv-4, ndx-1, gop-2, fipr-21,
set-4, rnp-5, kel-1, che-14, cnc-8, best-22, yif-1, lin-35, egl-27, cdap-2, best-1, vps-33.2, vps-32.1, taf-3, col-62, afmd-1, tag-335, npp-21, cdc-73, ifet-1, rps-28, pas-6, nhr-50, txdc-12.2, dpf-4,
chch-3, ccep-290, uri-1, pas-4, gly-6, dph-2, hum-5, sucl-1, rsd-3, nlp-27, rbm-28, fig-1, ccm-3, ceh-20, nspc-17, eif-3.H, srh-16, uba-2, cyn-3, nsy-4, snf-12, csb-1, arx-2, ima-1, aqp-7,
gbas-1, gly-13, mek-5, elb-1, atp-3, pxn-2, mex-1, nipa-1, rps-15A, thoc-7, pqn-51, snrp-27, nrde-4, ceeh-2, abhd-12, copa-1, rps-3A, unc-59, lgg-2, pdi-1, skpt-1, clpp-1, pisy-1, catp-7, erfa-1,
C51G7.5, zipt-11, ect-2, trpp-12, pqn-72, xnd-1, spr-2, mec-8, tba-4, mca-1, aak-2, fipr-17, cct-6, gras-1, lin-15B, pinn-1, cyp-25A3, kin-20, mel-28, ska-1, tmed-1, tub-2, tkt-1, thoc-5, gfm-1,
gpdh-3, cyp-23A1, angl-1, cutl-16, srh-46, nhr-119, vha-8, aip-1, ced-7, osta-3, rhgf-2, hcp-1, rpsa-1, his-2, rab-30, ire-1, lin-22, sel-9, pas-2, lpr-5, icd-1, mab-5, daao-1, syf-2, nduf-6,
acy-3, acs-11, fbxa-69, dve-1, memb-1, brc-1, usp-3, rol-6, knl-3, gly-20, ani-1, nhr-152, pigx-1, syf-1, ubc-12, marc-6, dhhc-1, snb-1, immp-1, let-711, mrpl-35, sld-2, cyp-33C4, arf-5, rpn-3,
tmem-135, fkb-4, daam-1, ncbp-2, idh-2, eor-1, cdk-7, nhr-23, rbm-3.1, lgc-27, col-153, rme-4, unc-85, cisd-1, nit-1, pyk-2, pepm-1, pkc-3, frpr-14, ints-9, rpb-12, rbm-5, cdc-48.1, skr-1, pitr-1,
glr-6, ksr-2, cpf-1, fbxa-3, pgam-5, cdh-4, nfi-1, set-30, grl-12, mog-4, sec-61.A, smc-6, mdh-1, ced-11, fln-2, nhl-2, far-5, pamn-1, nath-10, bli-6, ppfr-2, lact-5, pqn-80, zmp-2, snr-3,
lin-54, pik-1, ima-2, snx-27, set-16, tir-1, hel-1, ech-2, exos-8, hmg-11, micu-1, yap-1, cyp-33C6, grld-1, dhp-1, eef-1A.1, acn-1, nhl-3, dnj-17, rpia-1, gakh-1, hst-6, ulp-2, lin-46, pdr-1,
arle-14, tbc-2, his-41, men-1, atp-2, cyp-13A5, bus-18, col-94, nhr-131, nhr-65, dpf-3, mus-101, mam-5, lec-2, pfn-1, mcu-1, dscc-1, xpb-1, pqn-20, mltn-1, cest-10, rps-20, best-14, sfxn-1.5, sqv-5,
slrp-1, mrpl-1, smu-1, csn-1, ubc-7, mpz-5, coa-4, mdt-26, mtm-9, aspm-1, cbp-1, col-124, bre-5, spat-1, mlcd-1, ekl-6, grsp-1, sqv-6, cdd-1, nhr-17, pfkb-1.2, bath-40, cpz-2, btf-1, nhr-120,
prmt-9, exos-4.1, set-26, rbbp-5, hum-4, kgb-1, cyc-1, gsa-1, rpn-13, row-1, cpd-1, bre-4, asb-2, paqr-2, ctf-4, nmad-1, mbk-1, mccc-1, inx-12, him-19, ucr-1, wht-7, gmeb-1, sti-1, rpl-41.2,
rpb-2, hmgr-1, idh-1, ify-1, eef-1G, ntl-2.1, aipl-1, sur-5, add-2, dhs-27, pig-1, pgk-1, mrpl-49, cct-1, ugt-50, nep-1, rad-23, sacm-1L, dis-3, riok-2, shn-1, hsp-90, vps-45, npp-12, eff-1,
ama-1, nfyc-1, scyl-1, gly-5, usp-5, gei-8, nspe-5, rps-3, pcaf-1, lin-13, gss-1, pash-1, lgc-44, com-1, cest-34, act-4, klp-15, nhr-60, fat-6, col-140, exos-2, wdr-5.1, nhr-91, cdr-6, sir-2.1,
glr-3, rom-5, col-65, rpl-23, hil-5, rps-24, col-169, set-6, jhdm-1, dhhc-9, srpa-68, flcn-1, snu-23, dnsn-1, rpn-11, hcp-3, nhr-35, rsp-2, fat-3, col-90, tmem-131, mut-7, crh-2, dhhc-4, snf-6,
mom-4, mca-2, lron-10, dgn-1, lpd-3, hsp-6, klp-16, gln-3, nhr-68, dhs-8, npp-1, cox-6C, nhr-258, ttr-47, unc-112, dapk-1, ets-6, cox-5B, atf-4, bcl-11, nhr-168, col-157, pcn-1, alh-13, sec-61.G,
fem-2, nstp-8, gsp-2, trpa-1, taf-5, rps-18, paqr-3, cat-4, mnk, trak-1, rars-1, set-10, ran-3, cpsf-2, unc-32, atl-1, pck-1, cnnm-3, dyn-1, rcq-5, ckc-1, let-99, cyp-14A4, let-765, lsy-12,
mpk-2, pde-3, brp-1, nhr-169, rpl-3, ttr-32, mff-2, epg-7, pde-12, che-10, lin-38, glit-1, aagr-3, agl-1, sqst-5, efn-2, rha-1, pfd-1, tpp-2, sav-1, cyk-3, cel-1, lpr-6, zmp-4, mig-38,
srbc-24, tres-1, eif-2Bepsilon, sto-4, lem-3, ltd-1, srv-7, pcbd-1, ras-2, pals-22, aex-1, cdh-7, vps-60, sec-15, nhr-263, syp-2, grl-11, acs-22, lgg-1, iff-2, hst-1, snx-3, nhr-13, nhr-238, aqp-8,
vps-36, gst-5, znfx-1, gpd-2, rpn-7, madf-4, abtm-1, pbs-2, cgh-1, mrps-7, rrf-3, lmp-2, tomm-20, bub-1, col-174, lips-9, suox-1, pdi-6, atp-1, spn-4, fust-1, syx-6, nhr-109, nstp-10, cpsf-1,
lsm-5, vem-1, fzo-1, vha-19, rpl-19, rps-14, swsn-9, copb-2, rfc-1, gst-13, polh-1, adr-1, marc-4, vbh-1, dnc-4, cdk-2, cutl-2, ugt-60, hrpu-2, crml-1, ttr-33, zmp-6, cec-5, ora-1, uvs-1,
act-2, rpl-36A, mob-3, nlp-33, mask-1, pqn-68, mcm-4, mrpl-17, nhr-58, rpb-6, coq-3, col-8, nbet-1, cdk-11.2, ceclc-1, algn-5, pdi-3, unc-52, osgl-1, mrps-17, tns-1, eif-2Bbeta, cas-1, cup-2, sma-9,
twf-2, dpy-20, nipi-4, rhr-2, cri-2, mak-2, eif-3.J, mev-1, mrck-1, eif-3.G, malt-1, tsp-15, mex-3, xol-1, czw-1, rsr-1, exc-15, cash-1, anmt-2, ril-2, wdr-60, ptr-15, cyn-8, lpd-7, acs-12,
nhr-71, toh-1, ccf-1, nol-6, pals-31, znf-207, nas-36, fcho-1, mei-1, mboa-6, cct-5, elo-6, rad-50, rpl-5, rad-8, smcr-8, daf-14, sid-5, npp-3, din-1, crh-1, cky-1, hmp-1, cox-6A, atp-5,
tmbi-4, ztf-7, acer-1, spas-1, nhr-57, unc-83, bca-1, hphd-1, coh-1, gpa-7, ints-8, rrsr-1, mpst-3, kbp-5, prx-6, wrt-1, ift-43, osm-8, let-4, col-184, hrpa-1, rpl-36, mcd-1, myrf-2, eif-1,
nhx-3, col-150, rmh-2, arx-7, dbt-1, dna-2, evl-18, orc-5, unc-43, zipt-16, ufbp-1, ctl-3, rsp-3, trm-2A, col-111, ubc-18, rps-27A, srw-145, pde-2, snx-17, pmt-2, clh-1, puf-9, affl-2, adss-1,
ppgn-1, tin-9.2, hmit-1.3, wdr-46, srb-8, acl-5, vps-2, cra-1, fkh-7, rha-2, wht-3, cmt-1, kup-1, sut-2, mmcm-1, ptrn-1, C51G7.1, trpp-10, col-107, txdc-9, nhr-64, cest-24, mesp-1, brd-1, ark-1,
tag-325, dot-1.1, ztf-3, fbxa-77, mtch-1, fzy-1, cey-2, asg-2, coq-1, mig-23, tbb-1, lin-5, attf-2, ubc-3, taf-4, rap-2, apa-2, osm-7, icl-1, snx-1, amx-1, metl-1, scpl-4, nipi-3, acin-1,
slc-25A29, adal-1, pdhk-2, nfx-1, madf-11, unc-73, ifb-1, nhx-4, epg-8, pcca-1, rpb-4, lst-1, igdb-1, sri-5, aqp-2, pals-27, ppk-1, ltah-1.1, exos-3, tps-2, ufd-3, ubc-9, cpf-2, alg-5, col-98,
larp-1, tsn-1, pdzd-8, cpz-1, emr-1, pas-5, orc-3, frm-10, dpy-2, cima-1, glna-2, fbxa-76, algn-6, mrpl-9, tsp-12, bath-38, col-160, sel-5, ctg-1, miz-1, ari-1.4, emre-1, pqn-18, dhs-6, gfi-2,
akap-1, supr-1, rab-6.2, tag-281, fzr-1, apm-3, cnp-3, tbc-20, ekl-4, apl-1, dbd-2, tufm-1, rpl-24, ife-2, tsfm-1, ssup-72, his-3, icp-1, vps-28, mig-15, pat-6, ugt-26, fbxa-116, cye-1, trpp-4,
snr-6, mog-5, npp-8, xpo-2, rpl-10L, rap-1, nefr-1, prk-1, let-754, nhr-156, zyg-1, pac-1, lbp-4, try-5, cut-5, sfxn-5, popl-7, vps-37, col-41, coa-5, fbxa-89, arx-6, ccr-4, act-3, pigg-1,
hpo-2, bli-2, nuo-2, nhr-132, ced-5, lin-61, pmt-1, nasp-1, mel-26, epn-1, mrpl-11, mab-31, daf-10, lrk-1, mrpl-41, hlh-11, sna-2, pas-7, syx-7, swsn-1, bgnt-1.3, fbxb-58, cul-4, mob-2, him-10,
ubxn-1, col-178, lsm-1, mdt-1.2, apb-1, gst-31, unc-40, col-34, hrpr-1, bus-12, ztf-26, col-129, hda-6, dep-1, eea-1, col-95, ugt-27, daf-9, lin-52, srlf-36, cul-1, lars-1, ttll-5, eif-2Bgamma, irx-1,
nhr-265, col-39, xnp-1, pak-2, nhr-104, rpn-5, sql-1, irld-6, rpt-5, col-17, fah-1, exo-1, hpo-12, nhr-79, pyr-1, gex-3, puf-12, cutl-11, cpn-3, tmd-2, rpl-6, bath-42, iars-1, pafo-1, cee-1,
spp-13, hlh-30, srh-76, npp-5, lips-3, pir-1, ceh-100, cyp-29A4, acs-13, W01C8.5, mrps-18B, ska-3, lin-39, cyk-4, cap-1, cul-3, mrpl-15, unc-76, moa-2, hinf-1, acs-14, imp-3, aat-3, nrfl-1, txdc-12.1,
rdy-2, ech-1.2, spe-48, ima-3, alh-3, bpnt-1, srg-27, scpl-3, lin-23, nhr-161, rde-4, acs-2, eif-3.I, ari-2, lin-40, tbb-2, pifk-1B, mrpl-37, egl-38, mel-32, paqr-1, clec-53, lmd-1, nog-1, acs-17,
mcrs-1, dab-1, ergi-3, cut-2, efhc-1, csn-5, isy-1, emb-27, nhr-56, jac-1, cutl-1, psf-1, smp-2, acl-1, sur-2, zipt-2.4, sta-2, uba-5, fbxa-67, chpf-1, cpr-5, pgph-3, col-149, ced-9, nhr-122,
tat-1, rft-2, pkc-1, smoc-1, ugt-11, sws-1, isw-1, bir-1, ppm-2, sip-1, tbc-11, unc-61, sec-16A.1, fld-1, exoc-8, eif-1.A, vrk-1, tag-96, tra-2, cyp-33C7, rnf-1, sms-3, nhr-46, prdx-2, acr-7,
rabs-5, eif-3.D, mps-3, zak-1, jud-4, fkb-6, swsn-3, rps-12, attf-5, aps-1, abl-1, abhd-3.2, cdc-14, sups-1, nduf-2.2, alh-9, str-176, rbm-42, pus-1, dpy-23, math-46, gpr-2, cbp-3, fkb-5, ptr-2,
cids-2, letm-1, efr-3, dnj-23, zyg-11, wrt-3, mec-17, sdc-3, dnj-20, ppm-1.H, cyp-25A2, cdk-1, dlc-1, vps-4, dpyd-1, prcc-1, gpr-1, col-123, usp-14, mig-10, spi-1, qdpr-1, har-1, nyn-2, kin-4,
rpl-7, rab-1, tag-297, let-607, fkb-3, metl-17, amph-1, acdh-12, mlt-3, tra-4, hpo-34, ivns-1, pfd-6, rsa-1, cyp-33C5, col-88, sec-22, chaf-2, nduf-9, sta, mdl-1, ceh-79, tbc-3, mogs-1, nhr-3,
mat-1, dnj-27, gpap-1, rpl-23A.2, asp-1, dex-1, pat-4, mcm-2, spr-1, pab-2, algn-13, hgap-1, mtm-6, elo-3, nhx-5, unc-14, nhr-228, pbs-7, rps-21, scc-2, ippk-1, aars-1, cbs-1, lin-9, nhr-142,
mct-4, rps-2, alg-2, tbg-1, wip-1, wrb-1, sax-2, pcf-11, cdk-4, sox-3, ttc-17, nhr-208, rde-10, emb-8, rpl-22, pept-2, txbp-3, rpt-3, rme-6, pmp-4, alfa-1, arrd-22, tlk-1, pbs-1, ent-6,
pax-3, srh-2, wwp-1, sao-1, cmd-1, hrg-1, lin-53, pct-1, col-145, zip-9, fbxc-44, col-103, pptr-2, oatr-1, impt-1, ekl-5, ptr-4, air-1, cfim-2, C51G7.4, fkb-2, nas-10, glb-1, nfm-1, nlp-24,
fil-2, sec-5, daf-19, msh-2, zip-12, fbxc-19, dpy-22, acox-1.1, ttr-54, tag-280, gas-1, lonp-1, cdk-9, tac-1, tyr-3, npp-19, ugt-63, sax-1, lsm-4, unc-2, prk-2, daf-6, pid-3, wdr-48, tbc-1,
bus-8, phb-2, rpn-1, ttb-1, idhb-1, atx-3, acox-3, lron-8, arrd-14, nhr-49, fbxb-88, mai-2, tent-5, shc-1, pxf-1, rsl-24D1, nra-2, npp-10, rbc-1, natb-1, rfp-1, cct-2, plrg-1, got-2.2, ndk-1,
grp-1, rde-2, nrd-1, csc-1, daf-31, rtfo-1, egl-44, rbm-3.2, ceh-93, lipl-6, tra-1, lin-14, lsy-2, srx-125, ubr-4, spds-1, mlk-1, unc-33, subs-4, prmn-1, cyp-29A3, epg-5, sqt-2, akt-2, madf-2,
dut-1, vpr-1, prkl-1, snr-4, bus-17, ckb-4, pbs-4, pccb-1, cyn-5, dnj-16, ceh-74, eif-2D, rbm-26, rpt-4, sel-10, col-72, arv-1, ada-2, acs-3, skr-21, ntl-2.2, bet-2, tag-340, cct-7, ubq-1,
ugt-28, dbd-8, nmat-2, mrpl-44, mcm-6, col-122, clec-126, mig-21, nol-56, eif-3.B, timp-1, vab-10, saeg-1, grsp-2, nas-23, fbxa-131, icd-2, hil-7, glct-6, rsp-6, vha-13, uso-1, vpat-1, lea-1, swt-3,
gei-6, nhr-42, lpr-3, cnt-1, pptr-1, dnj-10, hus-1, pars-2, rsf-1, lpd-9, wdfy-3, drr-2, rpt-1, frm-1, nol-10, mrps-31, gkow-1, lcmt-1, ccg-1, ess-2, nlp-29, ivd-1, cpin-1, dlst-1, snf-1,
set-3, mrpl-12, nlp-8, nhr-44, seip-1, cox-5A, sys-1, pqn-71, ddo-2, pdp-1, gpb-2, nex-1, ahcy-1, chil-13, nhr-32, chd-7, atg-16.2, nlp-31, lpd-6, rol-8, arx-3, cyp-13A2, srp-7, cnk-1, glo-4,
hcp-2, mif-1, rpl-35, phf-14, spd-1, unc-53, swsn-4, sma-10, zyg-9, strl-1, ruvb-1, lron-9, hxk-2, swt-6, smc-4, rbg-1, mth-2, mif-3, lec-1, pnp-1, rbg-3, lsy-22, rab-14, tcer-1, dnj-19,
lgc-45, mlt-7, tmed-10, tofu-5, smc-5, dld-1, wee-1.3, taf-12, hyl-2, tag-322, sup-17, paa-1, sre-23, mtm-5, sdha-1, cnnm-2, imb-1, clp-2, mboa-7, viln-1, mig-2, tcc-1, enu-3.2, arrd-19, sftb-1,
mpc-2, nifk-1, tag-342, cts-1, disl-2, pie-1, taf-6.2, gdh-1, moc-2, mvk-1, npp-14, acs-1, pro-1, col-64, enu-3.1, rpac-19, cic-1, ndx-9, vdac-1, klf-1, cdk-5, polq-1, hmgs-1, dao-5, gfl-1,
sqv-8, fubl-1, smg-2, tomm-40, ucr-2.2, nhr-177, num-1, rib-2, egl-4, cwc-15, ruvb-2, ztf-13, sdz-35, skpo-2, rpl-17, tbck-1, mdt-22, hrpk-1, srh-99, klp-18, rpl-28, cup-5, gpx-6, skn-1, arl-5,
syx-5, col-154, ppm-1.A, ech-5, hpo-35, elo-2, dlg-1, nuaf-1, mans-3, hpo-40, dmsr-15, unc-132, exos-9, skpo-3, rpb-7, rad-54.L, acs-21, rpl-26, snr-1, cup-14, symk-1, sec-12, sqrd-1, pgp-10, nkb-3,
pfkb-1.1, elt-3, isp-1, wdr-5.2, gei-14, ptps-1, oac-50, klc-1, wrt-10, rack-1, rop-1, pezo-1, mrpl-45, hrde-4, ugt-58, suds-3, sem-2, gcy-33, hpo-8, myrf-1, oxy-5, fbxa-11, his-40, dnj-1, nhr-182,
dsl-7, cutl-25, cdf-1, pssy-1, vps-35, nex-2, krr-1, set-1, cox-16, nhr-16, prmt-1, magi-1, cpl-1, hcf-1, rga-1, grsp-3, abcf-2, col-181, npp-20, urm-1, kel-8, haf-3, sec-24.1, clic-1, aptf-2,
wdr-23, mix-1, pld-1, emb-5, cyn-11, slc-25A42, mut-15, pck-2, lsy-13, ilys-3, chst-1, ugt-13, dhhc-3, phb-1, mrpl-19, tyms-1, mars-1, zwl-1, gpi-1, mrt-2, fbxa-209, rpl-37A, cpt-1, htz-1, copg-1,
cest-27, gst-43, fbxa-167, lact-8, timm-23, cyn-6, ego-2, chmp-7, taf-8, nurf-1, rpt-2, ints-6, sqd-1, umps-1, wrt-2, ctf-8, rsu-1, acaa-2, cyp-33E1, uig-1, adt-2, rpl-18, aakg-1, kbp-4, sop-2,
sma-6, grd-3, rplp-2.2, smu-2, gtsf-1, srh-89, agt-2, npp-6, nrde-2, nlt-1, pph-4.2, asic-2, uba-1, try-3, gon-2, sax-7, fib-1, pelo-1, col-158, acl-6, pho-9, lmp-1, tag-72, csnk-1, gfi-3,
plin-1, dpy-5, arp-1, lbp-9, atg-3, rec-1, mcm-3, syd-2, nhr-178, usp-39, nhr-47, rol-3, prp-31, tag-51, ttr-3, mrpl-23, oaz-1, rgr-1, cnt-2, inx-13, zfp-3, wapl-1, ekl-1, attf-3, unc-82,
ubxn-6, iscu-1, rog-1, spe-39, cutl-12, metl-6, dif-1, mrps-35, nola-3, lpin-1, gstk-2, gcy-35, emb-1, sar-1, alh-10, tftc-1, pah-1, mafr-1, phf-10, xbp-1, cysl-3, unc-108, twk-5, lgl-1, klf-3,
nol-14, gad-1, dnj-12, bath-10, mig-22, eel-1, spg-7, nspe-8, gly-8, cyn-7, dnj-22, pqn-21, bgal-1, glct-5, ugt-12, aps-3, eat-16, cpi-2, tag-294, tep-1, bcc-1, mpdu-1, fnta-1, jmjd-1.2, sams-1,
daf-8, hira-1, sftb-2, rgba-1, efl-3, mak-1, nhr-89, mif-2, asp-4, mis-12, akap-17A, npp-7, rpb-3, ints-11, hxk-1, prp-8, zip-2, usp-48, gcc-1, hir-1, cap-2, pmp-2, rps-15, zhit-3, spl-2,
tceb-3, npp-24, lem-4, plc-4, sart-3, rsp-8, ifg-1, spd-2, fan-1, sup-35, ptr-11, col-101, rpl-30, snpc-3.4, tag-290, cyn-15, let-805, gmps-1, hsp-43, dnc-2, cogc-4, insc-1, ogt-1, rps-7, alr-1,
ncl-1, slc-30A9, nhr-201, emb-4, nhr-207, hint-3, eor-2, spdl-1, ccch-1, nol-58, dhs-21, mrpl-55, prx-12, frm-2, mml-1, prx-19, cyl-1, tofu-1, fipr-22, hsp-60, rpb-5, ufd-1, knl-1, mpc-1, ndg-4,
dnj-14, cutl-20, san-1, ipgm-1, ddx-17, calf-1, cdc-50.B, srw-67, sas-4, baf-1, txt-5, aco-2, dpy-18, frg-1, ugt-9, ubxn-2, rfl-1, atfs-1, gcl-1, rhy-1, skr-19, bud-31, swt-4, scd-1, klp-7,
mnk-1, haf-7, sma-3, crt-1, dpy-27, rbx-2, dhs-25, hyls-1, kbp-1, xdh-1, ric-19, his-4, clec-146, mab-7, algn-10, ttr-39, mtx-1, dagl-2, atx-2, ribo-1, exc-5, rnf-121, amt-1, toe-2, cpi-1,
srx-58, col-170, pnn-1, islo-1, mif-4, hsr-9, ceh-88, eif-2A, adk-1, rad-51, ucp-4, sdz-19, nhr-10, ppfr-1, rpb-8, usp-33, sop-3, pif-1, fkb-1, mys-1, hst-2, snr-5, marb-1, marc-2, glc-1,
aqp-10, crb-1, lnp-1, capg-2, sly-1, hpo-10, phf-34, nspc-5, smg-8, osr-1, nprt-1, lit-1, tank-1, dhfr-1, osm-11, nhr-260, sod-4, clec-87, chin-1, cnep-1, par-3, col-144, dip-2, vps-54, spt-5,
xpo-1, rab-18, bris-1, hat-1, xrep-4, gst-44, nas-13, gsto-1, glp-1, epg-6, hcp-6, metr-1, cyp-33C3, grl-21, cdo-1, fbxa-2, mup-4, nfya-1, vab-19, tth-1, hsp-4, jun-1, unc-11, ptb-1, aka-1,
cyp-13A3, let-49, nhr-133, pan-1, cpg-3, spcs-2, wrm-1, srd-65, simr-1, gly-9, rpa-1, him-17, let-92, snpc-4, bcl-7, cyp-13A8, unc-103, ccz-1, fubl-3, stau-1, clec-217, gob-1, ubql-1, cytb-5.1, mrps-21,
gap-2, ugt-49, trap-2, chk-1, nhr-22, cut-6, mekk-3, afmd-2, fmo-4, maph-1.3, kin-29, cogc-2, aagr-4, cox-7C, spp-1, nhr-53, rheb-1, hcp-4, vps-33.1, psd-1, erd-2.2, ugt-64, tam-1, nhr-175, trap-4,
ztf-17, rsp-1, swsn-6, agmo-1, ttll-15, mrg-1, fhod-1, nac-2, nhr-141, elt-1, slc-25A37, hhat-1, smp-1, moc-1, lin-29, col-180, dpff-1, emc-6, nxf-1, spat-3, gpx-5, nuo-6, mut-16, imph-1, obr-4,
xbx-9, adpr-1, nhx-1, cutl-26, trm-1, rps-19, cnc-2, gcn-2, cebp-2, dhhc-7, sftd-3, try-4, rsp-7, cec-1, ncs-2, rde-12, rpl-9, epg-4, chpf-2, elo-1, gut-2, mtcu-2, timm-17B.1, rbm-25, gcn-1,
eif-2Bdelta, atat-2, vig-1, lig-4, bmy-1, sucg-1, haf-9, gmn-1, acdh-7, aars-2, srlf-1, nhr-155, calu-1, crn-7, sms-2, rpl-34, alh-6, ent-1, mop-25.1, duxl-1, tag-131, pqn-41, tpa-1, vab-1, ipla-2,
ztf-27, abce-1, toc-1, nra-4, sel-2, hex-3, athp-1, rpl-29, ego-1, tgn-38, sel-12, pfn-2, pfs-2, bag-1, nhr-12, pigm-1, tba-5, lem-2, rps-29, nhr-19, col-117, anc-1, kle-2, rict-1, hut-1,
tmed-3, aldo-2, flap-1, natc-1, tyr-4, hsp-1, mtr-4, fbxa-90, mog-3, pmp-5, praf-3, gsr-1, tba-8, cyb-1, nhr-179, mdf-1, ttr-31, nhr-67, sams-3, hmg-1.1, hsp-3, dpy-8, col-10, piit-1, rbx-1,
farl-11, sptf-3, col-42, ikke-1, cox-10, atg-18, cul-5, unc-55, szy-20, set-17, ttr-30, hsp-12.3, dnj-13, ceh-58, ztf-2, madf-9, pigb-1, mys-4, cept-1, gyf-1, pqbp-1.1, rde-3, ubq-2, nhr-43, serp-1.1,
elo-4, inx-5, lim-9, F45E12.5, mvb-12, arrd-18, ccdc-47, lron-14, best-24, plk-2, zfp-2, col-97, pyp-1, ncs-4, rplp-0, snap-1, piga-1, peb-1, snx-13, unc-23, hpr-17, bli-1, col-163, lin-28, gei-1,
nap-1, ile-2, slc-36.4, let-383, tsp-14, gld-3, cyp-32A1, etr-1, dpy-10, clip-1, nstp-2, dnc-3, sds-22, col-71, kin-3, wts-1, lin-7, vha-15, ins-39, mltn-7, gcy-28, ttc-4, rpn-12, rpl-14, ttbk-5,
msra-1, pes-1, aps-2, eif-2gamma, nhr-66, nhr-85, dcap-1, mltn-5, rfc-4, ash-2, srr-10, dpy-7, rnh-2, spcs-1, pch-2, trr-1, set-2, mdh-2, sgt-1, rpl-10a, pola-1, gon-4, prpf-4, amx-3, copd-1,
akir-1, tag-267, ints-5, cpr-8, dhs-11, iff-1, pmk-2, eif-6, ncbp-1, mgat2, xpa-1, vars-1, ari-1.1, slc-36.5, hach-1, pod-2, ace-2, ttr-8, nhr-86, nas-3, clec-1, rps-13, mdt-18, cdk-11.1, col-45,
lbp-6, ivph-3, sym-4, pept-3, nos-3, pgph-2, pmp-3, smgl-2, ears-2, rpl-15, rps-4, ife-3, coh-3, lact-9, bra-2, pqn-87, pqn-27, fbxb-85, fip-5, col-166, lips-17, dhs-29, ttr-2, hgap-2, dlat-2,
nhr-94, cyn-4, aat-7, oga-1, ncs-3, tag-30, daf-15, asp-12, rgs-7, rad-54.L2, lron-3, thoc-2, atad-3, otub-2, afd-1, ret-1, spe-42, col-96, spt-16, mrpl-47, daf-2, tdo-2, rab-8, perm-3, sek-3,
mib-1, imb-3, nxt-1, rpl-8, dcap-2, frm-7, gld-2, tfg-1, ints-1, sorf-1, taap-1, fau-1, acl-14, eaf-1, hmg-4, suca-1, dpy-6, col-54, gid-8, nhr-221, lgc-32, unc-60, wve-1, svh-5, rpl-32,
fbxa-145, mlt-8, nra-3, nhr-227, grd-6, cku-80, cyp-14A2, sod-2, bpl-1, let-721, rpl-18A, hmg-20, ftt-2, acbp-3, ttc-36, sptl-3, rnp-2, eef-1B.1, pen-2, par-5, scav-2, cyc-2.1, atg-2, ufc-1, algn-14,
fubl-2, nadk-2, tos-1, slcr-46.3, bir-2, gly-12, dli-1, par-2, aly-2, hgo-1, let-526, sym-3, fbxb-72, dnj-24, alh-1, tim-1, ape-1, cfim-1, cebp-1, tba-2, kel-3, cyn-1, tag-123, tre-1, tipn-1,
haf-6, nuo-1, alh-4, dnpp-1, sym-1, pqn-70, lec-9, mbd-2, wdr-5.3, phm-2, ddb-1, ech-4, dhs-9, pqn-16, vps-26, swt-5, snpn-1, dad-1, ztf-9, hgrs-1, unc-26, cars-1, cua-1, npax-3, grl-10,
nsf-1, mpz-3, nhr-80, clc-2, sup-46, fbxc-23, mics-1, ptr-9, gst-42, let-653, taf-11.3, rbm-12, fipr-23, slc-25A32, rpl-12, usip-1, ostd-1, nhr-62, rde-8, rps-10, swp-1, pbs-3, nab-1, pxmp-4, lec-4,
nop-1, SRP54, abi-1, dpm-3, grl-1, atm-1, ned-8, him-4, bbs-9, ceh-6, tyr-1, pde-6, swd-2.2, hda-11, rpl-39, arp-11, jtr-1, col-46, ubxn-3, rps-5, smg-1, ran-1, zip-11, fbxa-38, nhr-127,
nspa-5, atgl-1, dohh-1, cpt-2, Y74C10AM.1, mab-21, cth-2, trap-3, icln-1, mrpl-36, srd-4, tbc-6, srh-8, daf-5, tag-266, nac-1, ldb-1, cdc-6, rpl-21, tost-1, grl-15, dsh-2, ddx-15, lon-1, gad-3,
mce-1, imb-2, nhr-154, mboa-3, enpl-1, srh-23, rbg-2, nlp-32, air-2, twk-25, bus-2, plp-2, cdr-4, ccch-3, dnj-9, ubc-25, bah-1, hmg-1.2, fars-1, lin-15A, sym-2, col-113, ntl-11, eif-2beta, grd-1,
fce-2, mrps-16, rpl-35A, ddp-1, mrps-6, prx-11, igcm-4, rpn-6.1, mppb-1, moag-4, fis-2, ccar-1, git-1, kin-1, grsp-4, nas-33, gck-4, col-141, cdh-10, spc-1, vha-14, bckd-1A, smc-3, vha-9, swip-10,
Y73E7A.6, erp-44.1, rme-1, ugt-66, nhr-184, vgln-1, col-125, arl-13, col-168, pcm-1, dmd-6, sfxn-1.2, lips-10, sars-2, rme-8, mrp-2, polk-1, let-630, car-1, cox-14, atf-7, fahd-1, tbc-14, ptr-10, arid-1,
decr-1.1, npp-15, abf-6, vha-16, dys-1, act-1, dnj-11, cdk-12, dhhc-14, syp-3, dhs-2, cka-1, sas-5, kvs-3, dpl-1, let-60, glrx-10, unc-16, rrp-1, evl-14, rab-7, nhr-34, npp-18, pqn-53, ragc-1,
tin-44, nhr-90, col-63, zfp-1, sru-26, phip-1, inf-1, rabn-5, glna-1, rfc-2, his-1, nhr-135, psf-3, hxk-3, hop-1, daf-22, dpy-9, rpl-13, spp-19, brc-2, mau-2, selt-1.1, col-47, rpoa-1, rnh-1.0,
nhr-237, cutl-24, zipt-9, ric-7, rfth-1, col-2, mdt-19, tiar-2, fkb-7, rpn-8, gta-1, idhg-1, his-35, ubc-6, math-33, gtbp-1, rbc-2, col-128, rab-5, try-6, copz-1, capg-1, uggt-2, acp-5, mrpl-28,
gst-27, ptr-1, pek-1, vha-12, npp-2, ubl-5, cJTB-like, mlt-9, erh-1, rskd-1, nars-1, smn-1, vhp-1, pdi-2, baz-2, snt-2, lpd-2, npr-23, epc-1, igdb-2, wah-1, col-38, egl-26, catp-1, ugt-25,
apg-1, lir-3, ttc-37, stip-1, manf-1, nhr-31, sem-5, rfip-1, atf-6, spsb-1, let-716, glf-1, bigr-1, col-109, abhd-3.1, ubh-4, tag-52, patr-1, perm-5, gst-20, lam-2, daf-16, dlk-1, romo-1, mre-11,
pfd-5, rga-8, cdt-2, mdt-6, nhr-95, rnp-6, cpt-4, sor-3, npp-22, reps-1, pes-5, chat-1, mrps-24, atf-8, ceeh-1, sqv-3, pfd-4, cah-4, abu-13, ppm-1.D, cgp-1, trap-1, sdz-1, aakg-4, cyn-10,
aakb-2, saeg-2, rpy-1, gyg-1, alh-8, dpy-11, prmt-6, thoc-3, npp-13, tag-353, col-43, tcab-1, efhd-1, kin-2, mlt-11, col-185, pmk-3, ain-1, dcp-66, vglu-2, oac-24, fcd-2, ptp-1, mdf-2, coa-3,
ten-1, nasp-2, frm-4, dhs-1, atf-2, haao-1, eef-1B.2, spp-22, calu-2, tbc-7, mrpl-40, trpp-9, gst-12, atg-9, egl-45, glt-1, ran-2, unc-45, spe-46, hpo-11, nhr-256, dcaf-1, idha-1, ajm-1, unc-18,
let-858, clp-4, cox-6B, nhr-21, kbp-3, ufd-2, ldh-1, mboa-2, fbxa-64, let-70, dpy-3, tars-1, let-391, lon-8, dvc-1, vha-1, paf-2, pcrg-1, rps-6, snfc-5, mans-1, cdgs-1, lim-8, nhr-255, nhr-8,
rps-8, pges-2, daf-41, spo-11, aakg-5, btbd-10, hsb-1, rom-1, cept-2, snu-66, rsp-5, ttr-59, larp-5, tpst-1, chc-1, pro-2, nhr-137, sdn-1, uev-1, taf-10, rpl-31, cnc-10, bmk-1, vnut-1, rpa-2,
pri-2, arf-6, rps-27, FKBP-2, fbxc-50, fbxa-85, smcl-1, cct-8, tag-65, drap-1, eas-1, dcar-1, plp-1, try-8, ugt-61, rps-9, gba-3, spe-9, piki-1, rab-39, ran-4, somi-1, nhr-25, pab-1, atg-13,
lin-45, imp-2, zip-4, rbm-39, mbf-1, sir-2.2, srbc-75, rab-11.1, abhd-11.2, skih-2, adh-1, egli-1, smr-1, rpl-38, oac-1, lin-49, srh-17, lfe-2, zoo-1, dct-8, hsp-110, sod-1, lpr-1, wdr-20, riok-1,
rps-23, nape-2, bca-2, dpy-26, cdkr-3, mua-6, gna-1, ahsa-1, cest-5.1, acs-19, dhs-28, vps-25, mrps-18C, nhr-136, gpa-12, strm-1, tomm-70, lex-1, gbh-1, lin-42, sec-3, mrpl-16, col-91, rpl-11.2, nhr-180,
cyp-13A10, znf-598, nas-37, sel-1, cdh-3, nlp-4, sdpn-1, rbmx-2, snrp-40.1, ran-5, top-2, lact-2, pars-1, pri-1, lmtr-3, fmo-2, sqt-3, smo-1, tatn-1, ddx-19, hpr-9, ver-3, suco-1, sdc-1, atp-4,
dhs-13, rbm-7, glc-2, cyp-34A8, prx-1, clp-7, fbxb-96, cpn-2, pcmd-1, lep-2, cuc-1, nep-26, gtf-2E2, ucr-2.1, tin-13, comt-5, dhs-19, ints-2, tom-1, max-2, dpy-4, pph-4.1, dnj-28, sec-16A.2, acdh-9,
ant-1.1, jmjc-1, cyp-33A1, lntl-1, rpn-9, cpna-3, dpy-30, hpo-36, folt-1, ifbp-1, cogc-6, tin-9.1, tmem-107, hrpu-1, ccnk-1, gpb5, uda-1, zip-1, sup-26, rps-25, mam-2, crn-1, npp-23, suro-1, fbxc-52,
swsn-2.2, algn-11, pitp-1, ipla-6, col-172, misc-1, acdh-13, tbc-12, zyg-8, fbxa-128, ptc-3, set-21, sco-1, bath-36, lis-1, nhr-27, cuti-1, ham-1, col-167, hars-1, ssb-1, met-1, unc-115, smgl-1, ttr-15,
pix-1, ttr-41, mtm-3, mrps-9, aha-1, nekl-2, sre-1, adm-4, ints-4, lin-66, gap-3, ric-3, gpa-9, mel-46, efl-1, utp-20, blmp-1, jmjd-4, nhr-97, ndc-80, lin-36, snpc-1.1, mma-1, dcn-1, atrn-1,
gon-14, rpl-4, gpcp-2, bec-1, eif-3.E, cogc-8, ave-1, rps-26, tiar-1, pabp-2, cls-2, prp-4
